Organism: Mus musculus
Source: Rat Genome Database disease ontology annotations
Evidence codes: IAGP association of genotype and phenotype; ISO sequence orthology

Genes annotated directly (1):
- Lamp2 (lysosomal-associated membrane protein 2): IAGP from MouseDO; ISO from CTD; ISO from OMIM; 2 more

Disease: Danon disease
A lysosomal storage disease that is characterized by cardiomyopathy, skeletal myopathy and intellectual disability and has material basis in mutations in the LAMP2 gene.
Identifier: DOID:0050437
Synonyms: Antopol disease; glycogen storage cardiomyopathies; glycogen storage cardiomyopathy; glycogen storage disease IIB; Glycogen Storage Disease Limited to the Heart; glycogen storage disease type 2B
Parent terms: is a cardiomyopathy; is a X-linked dominant disease; is a glycogen storage disease; is a lysosomal storage disease; is a X-Linked Intellectual Developmental Disorders
